Organism: Homo sapiens
Source: Harmonizome dataset DGIdb Drug Targets 2026
Set type: drug
Association: protein-drug associations by data aggregation and curation
Measurement: association by data aggregation

Genes (27):
ANXA5, BAX, TNF, MBNL1, CDK2, SIRT1, TOP1, THPO, NFKB1, BLM, RGS4, RECQL, POLH, USP1, POLI, SMAD3, ATXN2, KDM4E, CYP2C9, MAPT, TP53, CYP2C19, VDR, CYP1A2, CYP2D6,
EHMT2, CYP3A4

Set: LAPACHONE
Link: https://dgidb.org/results?searchType=drug&searchTerms=LAPACHONE
